Organism: Homo sapiens
Source: ChIP-Atlas target genes
Method: ChIP-seq peaks within 1 kb of the transcription start site, averaged over public experiments; at most 1,000 genes are listed

Genes ranked by mean peak score (92):
MTRNR2L8 MTRNR2L2 RGPD2 RGPD1 CYP4F11 SIPA1L2 RBPJ LGR6 HEY2 URGCP UBE2D4 ZFP64 NAPG EPC1 HEY1 DGKH ADAM19 PIGX CEP19 TPPP PRR16 GUCY1A1 EEF1A1 FKBP5 FOXP4
MAP3K8 ZNRF2 MTRR FASTKD3 TMEM50B EPN2 RIPK1 DUSP22 NRG1 MID2 BICDL1 ATE1 FERMT2 BACE2 THEM6 MLYCD MSRB3 KDM7A DYNLL2 CD58 SERF1B SERF1A SDK1 ALDH5A1 HES4
ALDH4A1 GREB1L EIF4ENIF1 TRAF2 PPARGC1A RIPK4 LRP12 MISP3 GCNT4 OTUD1 ASAP2 RALGPS1 NEDD4 TMX3 CCDC102B MCUR1 ABCA3 ZNF83 DTNBP1 DAG1 STX11 TMEM17 KCTD12 CYC1 SYNE2
CRTAP EFR3B STAMBPL1 CELF2 MINPP1 PLEKHA1 PDE5A DENND2B NT5M TSPAN5 SMAD1 AMZ2 CASC3 URB2 TAF5L UNC5B DOCK5

Factor: L3MBTL3 (L3MBTL histone methyl-lysine binding protein 3)
